microRNA set: SPINT3
Species: Homo sapiens
Database: miEAA, miRTarBase mature

microRNAs (12):
- hsa-miR-7159-3p
- hsa-miR-377-3p
- hsa-miR-7853-5p
- hsa-miR-105-5p
- hsa-miR-532-5p
- hsa-miR-8485
- hsa-miR-5581-5p
- hsa-miR-4297
- hsa-miR-6775-3p
- hsa-miR-1291
- hsa-miR-6851-3p
- hsa-miR-328-3p
